Set: 15070671-TableS2
Species: Homo sapiens
Database: Harmonizome dataset GeneSigDB Published Gene Signatures
Study: PMID:15070671
Link: http://genesigdb.org/genesigdb/signaturedetail.jsp?signatureId=15070671-TableS2
Set type: PubMedID
Association: gene-PubMedID associations by PubMedID of publication reporting gene signature
Measurement: association by data aggregation

Genes (93):
- ACTC1 (actin alpha cardiac muscle 1)
- ACVR2B (activin A receptor type 2B)
- AURKB (aurora kinase B)
- BRIX1 (biogenesis of ribosomes BRX1)
- CACHD1 (cache domain containing 1)
- CALU (calumenin)
- CCNB1 (cyclin B1)
- CCNC (cyclin C)
- CCT8 (chaperonin containing TCP1 subunit 8)
- CDK1 (cyclin dependent kinase 1)
- CER1 (cerberus 1, DAN family BMP antagonist)
- CRABP1 (cellular retinoic acid binding protein 1)
- CRABP2 (cellular retinoic acid binding protein 2)
- CYP26A1 (cytochrome P450 family 26 subfamily A member 1)
- DDX21 (DExD-box helicase 21)
- DNMT3B (DNA methyltransferase 3 beta)
- DSG2 (desmoglein 2)
- DTL (denticleless E3 ubiquitin protein ligase adapter)
- EIF4A1 (eukaryotic translation initiation factor 4A1)
- ELOVL6 (ELOVL fatty acid elongase 6)
- EPRS1 (glutamyl-prolyl-tRNA synthetase 1)
- FABP5 (fatty acid binding protein 5)
- GAL (galanin and GMAP prepropeptide)
- GDF3 (growth differentiation factor 3)
- GJA1 (gap junction protein alpha 1)
- GNL3 (G protein nucleolar 3)
- GSX1 (GS homeobox 1)
- HDAC2 (histone deacetylase 2)
- HMGA1 (high mobility group AT-hook 1)
- HMGB2 (high mobility group box 2)
- HNRNPAB (heterogeneous nuclear ribonucleoprotein A/B)
- HSPA4 (heat shock protein family A (Hsp70) member 4)
- IDH1 (isocitrate dehydrogenase (NADP(+)) 1)
- IFITM1 (interferon induced transmembrane protein 1)
- IGF2BP2 (insulin like growth factor 2 mRNA binding protein 2)
- IMPDH2 (inosine monophosphate dehydrogenase 2)
- JADE1 (jade family PHD finger 1)
- KIF4A (kinesin family member 4A)
- KPNA2 (karyopherin subunit alpha 2)
- KRT18 (keratin 18)
- KRT8 (keratin 8)
- LAPTM4B (lysosomal protein transmembrane 4 beta)
- LDHB (lactate dehydrogenase B)
- LEFTY1 (left-right determination factor 1)
- LIFR (LIF receptor subunit alpha)
- LIN28A (lin-28 RNA binding posttranscriptional regulator A)
- LRRN1 (leucine rich repeat neuronal 1)
- MAD2L2 (mitotic arrest deficient 2 like 2)
- MGST1 (microsomal glutathione S-transferase 1)
- MTHFD1 (methylenetetrahydrofolate dehydrogenase, cyclohydrolase and formyltetrahydrofolate synthetase 1)
- MTHFD2 (methylenetetrahydrofolate dehydrogenase (NADP+ dependent) 2, methenyltetrahydrofolate cyclohydrolase)
- NANOG (Nanog homeobox)
- NASP (nuclear autoantigenic sperm protein)
- NBR1 (NBR1 autophagy cargo receptor)
- NME1 (NME/NM23 nucleoside diphosphate kinase 1)
- NPM1 (nucleophosmin 1)
- PITX2 (paired like homeodomain 2)
- PODXL (podocalyxin like)
- POU5F1 (POU class 5 homeobox 1)
- PPAT (phosphoribosyl pyrophosphate amidotransferase)
- PSIP1 (PC4 and SRSF1 interacting protein 1)
- PSMA2 (proteasome 20S subunit alpha 2)
- PSMA3 (proteasome 20S subunit alpha 3)
- PTTG1 (PTTG1 regulator of sister chromatid separation, securin)
- RCC2 (regulator of chromosome condensation 2)
- RPL24 (ribosomal protein L24)
- RPL4 (ribosomal protein L4)
- RPL6 (ribosomal protein L6)
- RPL7 (ribosomal protein L7)
- RPLP0 (ribosomal protein lateral stalk subunit P0)
- RPS24 (ribosomal protein S24)
- RSL24D1 (ribosomal L24 domain containing 1)
- SACK1D (scaffolding CK1 anchoring protein D)
- SEMA6A (semaphorin 6A)
- SEPHS1 (selenophosphate synthetase 1)
- SERPINH1 (serpin family H member 1)
- SET (SET nuclear proto-oncogene)
- SFRP2 (secreted frizzled related protein 2)
- SLC16A1 (solute carrier family 16 member 1)
- SMS (spermine synthase)
- SNRPF (small nuclear ribonucleoprotein polypeptide F)
- SOX2 (SRY-box transcription factor 2)
- SSB (small RNA binding exonuclease protection factor La)
- TERT (telomerase reverse transcriptase)
- TK1 (thymidine kinase 1)
- TNNC2 (troponin C2, fast skeletal type)
- TNNT1 (troponin T1, slow skeletal type)
- TPX2 (TPX2 microtubule nucleation factor)
- TUBB (tubulin beta class I)
- TUBB6 (tubulin beta 6 class V)
- ZNF117 (zinc finger protein 117)
- ZNF257 (zinc finger protein 257)
- ZNF43 (zinc finger protein 43)
